Relations of Homo sapiens YWHAG in curated interaction databases, through Pathway Commons (part 1 of 3)

YWHAG interacts with AAK1 (IntAct/BioGRID) [PMID 36931259]; AAR2 (BioGRID) [PMID 28515276]; AARS1 (IntAct/BioGRID) [PMID 36931259]; AASS (IntAct/BioGRID) [PMID 36931259]; ABHD10 (DIP) [PMID 26455799]; ABI1 (IntAct/BioGRID) [PMID 33961781, 36931259]; ABL1 (IntAct/BioGRID/HPRD) [PMID 15696159, 16888623, 25852190, 28514442, 30021884, 33961781 and 2 more]; ABL2 (IntAct/BioGRID) [PMID 36931259]; ABLIM1 (IntAct/BioGRID/HPRD) [PMID 15324660, 28514442, 33961781, 35271311, 36931259]; ACAA2 (BioGRID) [PMID 31536960]; ACADM (BioGRID) [PMID 31536960]; ACAP1 (IntAct) [PMID 32814053]; ACIN1 (IntAct/HPRD) [PMID 15324660, 17353931]; ACOT13 (IntAct) [PMID 32814053]; ACP2 (BioGRID) [PMID 35271311]; ACTC1 (BioGRID) [PMID 30890647]; ACTN4 (BioGRID) [PMID 35831314]; ACTR2 (BioGRID) [PMID 35271311]; ADAM22 (IntAct) [PMID 16868027]; AFAP1L1 (BioGRID) [PMID 33961781]; AFDN (IntAct/BioGRID/HPRD) [PMID 15324660, 17353931, 28514442, 33961781, 35271311, 36931259]; AFTPH (IntAct/BioGRID) [PMID 36931259]; AGAP1 (IntAct/BioGRID) [PMID 28514442, 33961781]; AGAP3 (IntAct/BioGRID) [PMID 28514442, 33961781, 36931259]; AGFG1 (IntAct/BioGRID) [PMID 36931259].
YWHAG interacts with AGR2 (BioGRID) [PMID 30575818]; AHNAK2 (IntAct/BioGRID) [PMID 36931259]; AIFM1 (DIP) [PMID 26455799]; AKAP11 (IntAct/BioGRID) [PMID 36931259]; AKAP13 (IntAct/BioGRID/HPRD) [PMID 15324660, 17353931, 28514442, 33961781, 35271311, 36931259]; AKAP17A (IntAct/BioGRID) [PMID 28514442, 33961781]; AKAP8 (IntAct/BioGRID) [PMID 36931259]; AKAP9 (IntAct/BioGRID) [PMID 36931259]; AKT1 (BioGRID) [PMID 16027165]; AKT1S1 (IntAct/BioGRID/HPRD) [PMID 15324660, 28205554, 28514442, 33961781, 35271311, 36931259]; ALB (IntAct/BioGRID/HPRD) [PMID 15324660]; ALDH1B1 (BioGRID) [PMID 31536960]; ALDH2 (BioGRID) [PMID 31536960]; ALDH7A1 (BioGRID) [PMID 22863883]; ALMS1 (IntAct/BioGRID) [PMID 36931259]; ALS2 (IntAct/BioGRID) [PMID 28514442, 33961781, 35271311, 36931259]; AMER1 (IntAct/BioGRID) [PMID 36931259]; AMOT (IntAct/BioGRID) [PMID 24101513, 36931259]; AMOTL2 (IntAct/BioGRID) [PMID 28514442, 33961781]; AMPD2 (IntAct/BioGRID) [PMID 28514442, 33961781, 36931259]; ANKHD1 (IntAct/BioGRID) [PMID 20936779, 32814053]; ANKRD11 (IntAct/BioGRID) [PMID 36931259]; ANKRD17 (IntAct/BioGRID) [PMID 36931259]; ANKRD26 (IntAct/BioGRID) [PMID 36931259]; ANKRD34A (BioGRID) [PMID 35271311].
YWHAG interacts with ANKRD55 (IntAct/BioGRID) [PMID 28514442, 31620119, 33961781]; ANKS1A (IntAct/BioGRID) [PMID 15324660, 17353931, 28514442, 33961781, 35271311, 36931259]; ANLN (BioGRID) [PMID 31586073]; ANXA13 (BioGRID) [PMID 36931259]; AP1M1 (IntAct/BioGRID) [PMID 36931259]; APBB1 (IntAct/BioGRID) [PMID 16223726, 24284412]; APC (IntAct/BioGRID) [PMID 36931259]; API5 (BioGRID) [PMID 27684187]; APP (BioGRID) [PMID 16223726]; APPL1 (BioGRID) [PMID 35271311]; AQR (IntAct/BioGRID) [PMID 36931259]; ARAF (IntAct/BioGRID/HPRD) [PMID 15324660, 17353931, 25852190, 28205554, 28514442, 29777862 and 4 more]; ARAP2 (IntAct/BioGRID) [PMID 36931259]; ARF4 (IntAct/BioGRID) [PMID 36931259]; ARHGAP17 (IntAct/BioGRID) [PMID 36931259]; ARHGAP19 (IntAct/BioGRID) [PMID 28514442, 33961781, 35271311, 36931259]; ARHGAP21 (IntAct/BioGRID) [PMID 28514442, 33961781, 35271311, 36931259]; ARHGAP23 (IntAct/BioGRID) [PMID 28514442, 33961781]; ARHGAP29 (BioGRID) [PMID 35271311]; ARHGAP32 (IntAct/BioGRID) [PMID 28514442, 33961781, 35271311, 36931259]; ARHGEF1 (IntAct/BioGRID) [PMID 36931259]; ARHGEF16 (IntAct/BioGRID) [PMID 17353931, 28514442, 33961781, 36931259]; ARHGEF17 (IntAct/BioGRID) [PMID 28514442, 33961781, 36931259]; ARHGEF2 (IntAct/BioGRID) [PMID 15324660, 17353931, 28514442, 33961781, 36931259]; ARHGEF28 (IntAct/BioGRID) [PMID 36931259].
YWHAG interacts with ARHGEF4 (IntAct/BioGRID) [PMID 28514442, 33961781, 36931259]; ARHGEF5 (IntAct/BioGRID) [PMID 36931259]; ARHGEF6 (IntAct/BioGRID/HPRD) [PMID 15324660, 28514442, 33961781]; ARHGEF7 (IntAct/BioGRID/HPRD) [PMID 15324660, 17353931, 28514442, 33961781, 35271311]; ARHGEF9 (IntAct) [PMID 32814053]; ARL14EP (BioGRID) [PMID 35271311]; ARL2BP (DIP) [PMID 26455799]; ARL3 (IntAct/DIP/BioGRID) [PMID 26455799, 35271311]; ARL6IP4 (IntAct) [PMID 32814053]; ARL6IP5 (BioGRID) [PMID 35271311]; ARL6IP6 (BioGRID) [PMID 35271311]; ARL8A (BioGRID) [PMID 35271311]; ARL8B (BioGRID) [PMID 35271311]; ARRB1 (IntAct/BioGRID) [PMID 17620599]; ARRB2 (IntAct/BioGRID) [PMID 17620599]; ASB1 (IntAct) [PMID 32814053]; ATAT1 (IntAct/BioGRID) [PMID 28514442, 33961781, 36931259]; ATF2 (IntAct/BioGRID) [PMID 22304920]; ATG13 (BioGRID) [PMID 35271311]; ATG16L1 (BioGRID) [PMID 30196744]; ATG9A (IntAct/BioGRID) [PMID 28514442, 33961781]; ATIC (BioGRID) [PMID 31536960]; ATP5F1A (IntAct/BioGRID/HPRD) [PMID 15324660]; ATP5F1B (IntAct/HPRD) [PMID 15324660]; ATP5PD (HPRD) [PMID 15324660].
YWHAG interacts with ATP6V0B (IntAct/BioGRID) [PMID 21988832]; ATXN1 (IntAct/BioGRID) [PMID 25959826, 28514442, 33961781, 36931259]; ATXN2L (IntAct/BioGRID) [PMID 36931259]; AURKB (BioGRID) [PMID 36736316]; BAAT (IntAct) [PMID 32814053]; BAD (IntAct/BioGRID/HPRD) [PMID 10880354, 20936779, 28514442, 31980649, 33961781, 36931259]; BAG1 (BioGRID) [PMID 34428256]; BAG3 (IntAct/BioGRID) [PMID 23824909, 36931259]; BAGE (IntAct) [PMID 32814053]; BAIAP2 (IntAct/BioGRID/HPRD) [PMID 15324660, 17353931, 28514442, 33961781, 35271311, 36931259]; BANP (IntAct) [PMID 32814053]; BAP1 (BioGRID) [PMID 35446349]; BAZ1A (IntAct/BioGRID) [PMID 28514442, 33961781]; BCAR1 (IntAct/BioGRID) [PMID 35271311, 36931259]; BCAS3 (IntAct/BioGRID) [PMID 36931259]; BCAS4 (BioGRID) [PMID 36931259]; BCL2L14 (IntAct/BioGRID) [PMID 30833792]; BCLAF1 (IntAct/BioGRID/HPRD) [PMID 15324660, 17353931, 28514442, 33961781]; BCR (IntAct/BioGRID/HPRD) [PMID 16045749, 28514442, 33961781, 36931259]; BECN1 (IntAct/BioGRID) [PMID 28514442, 33961781, 36931259]; BICC1 (IntAct/BioGRID) [PMID 36931259]; BLTP3B (IntAct/BioGRID) [PMID 35271311, 36931259]; BMI1 (IntAct) [PMID 34316702]; BNIP5 (BioGRID) [PMID 33961781]; BOD1L1 (IntAct/BioGRID) [PMID 36931259].
YWHAG interacts with BORCS5 (IntAct/BioGRID) [PMID 36931259]; BRAF (IntAct/BioGRID/HPRD) [PMID 15324660, 17353931, 17979178, 27034005, 27684187, 28205554 and 6 more]; BRCC3 (IntAct/BioGRID) [PMID 36931259]; BRD1 (IntAct/BioGRID) [PMID 24981860, 27142060, 28514442, 33961781, 36931259]; BTF3 (BioGRID) [PMID 33644029]; BTRC (BioGRID) [PMID 25900982]; C16orf87 (IntAct) [PMID 32814053]; C19orf47 (IntAct/BioGRID) [PMID 36931259]; C1QBP (IntAct/BioGRID/HPRD) [PMID 15324660, 26184334]; C1orf226 (IntAct) [PMID 28514442]; C2CD2L (IntAct/BioGRID) [PMID 28514442, 33961781]; C2CD3 (IntAct/BioGRID) [PMID 36931259]; C2orf49 (IntAct/BioGRID) [PMID 28514442, 33961781]; C6orf132 (IntAct/BioGRID) [PMID 36931259]; CAD (HPRD) [PMID 15324660]; CALCOCO2 (BioGRID) [PMID 33545068]; CALM1 (BioGRID) [PMID 16512683]; CALM2 (BioGRID) [PMID 16512683]; CALM3 (BioGRID) [PMID 16512683]; CAMK2D (IntAct) [PMID 32873725]; CAMK2G (IntAct/BioGRID) [PMID 32707033]; CAMKK1 (IntAct/BioGRID/HPRD) [PMID 15324660, 32707033]; CAMSAP1 (IntAct/BioGRID) [PMID 36931259]; CAMSAP2 (IntAct/BioGRID) [PMID 17353931, 28514442, 33961781, 35271311, 36931259]; CAMSAP3 (IntAct/BioGRID) [PMID 35271311, 36931259].
YWHAG interacts with CAPNS1 (BioGRID) [PMID 22863883]; CAPZB (IntAct/BioGRID) [PMID 35271311, 36931259]; CARMIL1 (IntAct/BioGRID) [PMID 36931259]; CARMIL2 (IntAct/BioGRID) [PMID 36931259]; CASC3 (IntAct/BioGRID) [PMID 36931259]; CASKIN2 (IntAct/BioGRID) [PMID 36931259]; CASP3 (IntAct/BioGRID) [PMID 21988832]; CBARP (IntAct/BioGRID) [PMID 28514442, 33961781, 36931259]; CBL (IntAct/BioGRID/HPRD) [PMID 11697890, 15324660, 28514442, 33961781, 35271311, 36931259]; CBX4 (IntAct/BioGRID) [PMID 21282530, 27705803, 28514442, 33961781, 36931259]; CBY1 (IntAct/BioGRID) [PMID 28514442, 33961781]; CCDC102A (IntAct/BioGRID) [PMID 36931259]; CCDC18 (IntAct/BioGRID) [PMID 36931259]; CCDC34 (IntAct) [PMID 32814053]; CCDC47 (IntAct) [PMID 32814053]; CCDC6 (IntAct/BioGRID) [PMID 28514442, 33961781, 36931259]; CCDC61 (IntAct) [PMID 31789463]; CCDC74B (IntAct) [PMID 32814053]; CCDC8 (IntAct/BioGRID) [PMID 24711643, 36931259]; CCDC85C (IntAct/BioGRID) [PMID 36931259]; CCDC88A (IntAct/BioGRID) [PMID 28514442, 33961781, 35271311, 36931259]; CCDC88C (IntAct/BioGRID) [PMID 36931259]; CCDC90B (IntAct) [PMID 32814053]; CCNF (BioGRID) [PMID 33729478, 36114006]; CCNY (IntAct/HPRD) [PMID 15324660, 17353931].
YWHAG interacts with CCP110 (IntAct/BioGRID) [PMID 35271311, 36931259]; CCS (HPRD) [PMID 15324660]; CCSER1 (IntAct/BioGRID) [PMID 36931259]; CCSER2 (IntAct/BioGRID) [PMID 28514442, 33961781, 36931259]; CCT2 (HPRD) [PMID 15324660]; CD2AP (IntAct/BioGRID) [PMID 36931259]; CDC14A (IntAct/BioGRID) [PMID 28514442, 33961781, 36931259]; CDC20 (IntAct/BioGRID) [PMID 36931259]; CDC25A (IntAct/BioGRID) [PMID 27432908, 28330616, 28675297]; CDC25B (IntAct/BioGRID) [PMID 16672277, 26496610, 27432908, 28514442, 33961781, 36931259]; CDC25C (IntAct/BioGRID) [PMID 15791647, 27432908, 27880917, 28330616, 28514442, 28675297 and 3 more]; CDC37 (BioGRID) [PMID 35831314]; CDC42 (BioGRID) [PMID 31871319]; CDC42BPA (IntAct/BioGRID) [PMID 28514442, 33961781, 36931259]; CDC42EP1 (IntAct/BioGRID) [PMID 36931259]; CDC5L (IntAct/BioGRID/HPRD) [PMID 15324660, 17353931]; CDCA2 (IntAct/BioGRID) [PMID 36931259]; CDCA7 (IntAct/BioGRID) [PMID 28514442, 33961781]; CDK11B (BIND/BioGRID/HPRD) [PMID 15883043]; CDK12 (IntAct/BioGRID) [PMID 28514442, 33961781]; CDK14 (IntAct/BioGRID) [PMID 28514442, 33961781, 36931259]; CDK16 (IntAct/BioGRID/HPRD) [PMID 12154078, 17353931, 32707033, 35271311, 36931259]; CDK17 (IntAct/BioGRID/HPRD) [PMID 15324660, 17353931, 28514442, 33961781, 35271311, 36931259]; CDK18 (IntAct/BioGRID) [PMID 33961781, 35271311, 36931259]; CDK2 (BioGRID) [PMID 21319273].
YWHAG interacts with CDK7 (BioGRID) [PMID 36042349]; CDK9 (IntAct/BioGRID) [PMID 36931259]; CDKN1B (IntAct/HPRD) [PMID 15057270]; CDKN2A (IntAct/BioGRID) [PMID 36931259]; CDR2 (IntAct/BioGRID) [PMID 36931259]; CDR2L (IntAct/BioGRID) [PMID 33961781, 36931259]; CENPJ (IntAct/BioGRID/HPRD) [PMID 16516142, 20936779, 26638075, 35271311]; CENPV (IntAct) [PMID 32814053]; CEP112 (IntAct/BioGRID) [PMID 28514442, 33961781, 35271311, 36931259]; CEP131 (IntAct/BioGRID) [PMID 35271311, 36931259]; CEP162 (IntAct/BioGRID) [PMID 36931259]; CEP170 (IntAct/BioGRID/HPRD) [PMID 15324660, 28514442, 33961781, 35271311, 36931259]; CEP170B (IntAct/BioGRID) [PMID 35271311, 36931259]; CEP192 (IntAct/BioGRID) [PMID 36931259]; CEP250 (HPRD) [PMID 15324660]; CEP350 (IntAct/BioGRID) [PMID 36931259]; CEP55 (BioGRID) [PMID 35271311]; CEP76 (IntAct) [PMID 32814053]; CEP78 (IntAct/BioGRID) [PMID 28514442, 33961781]; CEP85L (IntAct/BioGRID) [PMID 35271311, 36931259]; CEP89 (IntAct/BioGRID) [PMID 26638075, 28514442, 33961781, 36931259]; CEP95 (IntAct/BioGRID) [PMID 20936779, 28514442, 33961781, 36931259]; CEP97 (BioGRID) [PMID 35271311]; CFAP20 (IntAct/BioGRID/HPRD) [PMID 15324660, 17353931]; CFAP36 (DIP) [PMID 26455799].
YWHAG interacts with CFAP410 (IntAct/BioGRID) [PMID 28514442, 33961781, 35271311]; CFAP97 (IntAct/BioGRID) [PMID 36931259]; CFL1 (IntAct/HPRD) [PMID 15598710]; CFTR (IntAct/BioGRID) [PMID 26618866, 36012204]; CGN (IntAct/BioGRID) [PMID 15324660, 17353931, 28514442, 33961781, 36931259]; CGNL1 (IntAct/BioGRID) [PMID 20936779, 28514442, 33961781, 36931259]; CHAF1A (IntAct/BioGRID) [PMID 20936779]; CHCHD3 (IntAct) [PMID 32814053]; CHEK1 (IntAct/BioGRID/HPRD) [PMID 15324660, 20639859, 36931259]; CHMP4C (BioGRID) [PMID 31586073]; CIB1 (IntAct) [PMID 32814053]; CIC (IntAct/BioGRID) [PMID 28514442, 29844126, 33961781, 36931259]; CIMIP4 (IntAct/BioGRID) [PMID 28514442, 33961781]; CKAP2 (IntAct/BioGRID/HPRD) [PMID 15324660, 36931259]; CKAP5 (IntAct/BioGRID) [PMID 28514442, 33961781]; CKB (BioGRID) [PMID 22863883]; CLASP1 (IntAct/BioGRID/HPRD) [PMID 15324660, 17353931, 28514442, 33961781, 35271311, 36931259]; CLASP2 (IntAct/BioGRID) [PMID 28514442, 33961781, 35271311, 36931259]; CLINT1 (HPRD) [PMID 15324660]; CLK1 (IntAct/BioGRID/HPRD) [PMID 15324660, 28514442, 33961781]; CLK2 (IntAct/BioGRID/HPRD) [PMID 15324660, 17353931, 28514442, 33961781]; CLK3 (IntAct/BioGRID/HPRD) [PMID 15324660, 17353931, 28514442, 32707033, 33961781]; CLMN (IntAct/BioGRID) [PMID 36931259]; CLTC (HPRD) [PMID 15324660]; CNKSR3 (IntAct/BioGRID) [PMID 36931259].
YWHAG interacts with CNOT4 (IntAct/BioGRID) [PMID 36931259]; CNTLN (BioGRID) [PMID 35271311]; COBL (IntAct/BioGRID) [PMID 36931259]; COBLL1 (IntAct/BioGRID) [PMID 28514442, 33961781, 36931259]; COPB1 (BioGRID) [PMID 35831314]; COPS5 (IntAct/BioGRID) [PMID 20936779]; CPN1 (IntAct) [PMID 32814053]; CPSF3 (HPRD) [PMID 15324660]; CRACD (BioGRID) [PMID 33961781]; CRB1 (IntAct) [PMID 26184334]; CRK (BioGRID) [PMID 19380743]; CRTC1 (IntAct/BioGRID/HPRD) [PMID 15324660, 28514442, 33961781, 35271311, 36931259]; CRTC2 (IntAct/BioGRID/HPRD) [PMID 15324660, 17353931, 28514442, 33961781, 35271311, 36931259]; CRTC3 (IntAct/BioGRID/HPRD) [PMID 15324660, 20936779, 28514442, 33961781, 35271311, 36931259]; CSE1L (IntAct/HPRD) [PMID 15324660]; CSK (IntAct/BioGRID) [PMID 31980649]; CSNK1A1 (BioGRID) [PMID 35271311]; CSNK1E (IntAct/BioGRID) [PMID 36931259]; CSNK1G3 (BioGRID) [PMID 35271311]; CSNK2A2 (BioGRID) [PMID 35271311]; CSPP1 (IntAct/BioGRID) [PMID 36931259]; CTBP1 (IntAct) [PMID 31041561]; CTNND1 (IntAct/BioGRID/HPRD) [PMID 15324660, 36931259]; CTPS1 (IntAct/HPRD) [PMID 15324660, 17353931]; CTSO (IntAct) [PMID 32814053].
YWHAG interacts with CUL3 (IntAct/BioGRID) [PMID 21145461]; CUL4A (IntAct/BioGRID) [PMID 36931259]; CUL7 (BioGRID) [PMID 24711643]; CWC22 (IntAct/BioGRID) [PMID 28514442, 33961781]; CXCR2 (IntAct) [PMID 21876773]; CYFIP1 (IntAct/BioGRID) [PMID 17353931, 35271311]; CYFIP2 (HPRD) [PMID 15324660]; CYLD (IntAct/BioGRID) [PMID 28514442, 33961781, 35271311, 36931259]; CYTH1 (IntAct/BioGRID) [PMID 28514442, 33961781]; DAB2IP (IntAct/BioGRID) [PMID 28514442, 33961781, 35271311]; DACT1 (IntAct) [PMID 21262972]; DAPK3 (IntAct/BioGRID) [PMID 36931259]; DBNL (IntAct/BioGRID) [PMID 36931259]; DCAF7 (IntAct/BioGRID/HPRD) [PMID 15324660, 36931259]; DCLK1 (IntAct/BioGRID) [PMID 36931259]; DCLK2 (IntAct/BioGRID) [PMID 32707033]; DCP1A (IntAct/BioGRID/HPRD) [PMID 15324660, 28514442, 33961781, 35271311, 36931259]; DCP1B (IntAct/BioGRID) [PMID 28514442, 33961781, 35271311, 36931259]; DCP2 (IntAct/BioGRID) [PMID 36931259]; DDX1 (IntAct/BioGRID) [PMID 36931259]; DDX17 (HPRD) [PMID 15324660]; DDX19B (IntAct/BioGRID) [PMID 36931259]; DDX27 (IntAct/BioGRID) [PMID 20936779]; DDX39B (IntAct/BioGRID/HPRD) [PMID 15324660]; DDX3X (IntAct/BioGRID) [PMID 36931259].
YWHAG interacts with DDX41 (IntAct/BioGRID) [PMID 36931259]; DDX5 (IntAct) [PMID 17353931]; DDX6 (IntAct/BioGRID) [PMID 26184334, 28514442, 35271311, 36931259]; DENND1A (IntAct/BioGRID) [PMID 36931259]; DENND1B (IntAct/BioGRID) [PMID 36931259]; DENND2B (IntAct/BioGRID) [PMID 28514442, 33961781, 36931259]; DENND2C (IntAct/BioGRID) [PMID 28514442, 33961781]; DENND4A (IntAct/BioGRID/HPRD) [PMID 15324660, 17353931, 28514442, 33961781, 35271311, 36931259]; DENND4C (IntAct/BioGRID) [PMID 28514442, 33961781, 35271311, 36931259]; DEPDC1B (IntAct/BioGRID) [PMID 28514442, 33961781, 36931259]; DEXI (IntAct) [PMID 32814053]; DFFA (IntAct/BioGRID/HPRD) [PMID 15324660, 17353931]; DHX15 (IntAct/BioGRID/HPRD) [PMID 15324660]; DIABLO (BioGRID) [PMID 31536960, 35271311]; DIAPH1 (BIND) [PMID 15883043]; DISC1 (BioGRID/HPRD) [PMID 12506198]; DLC1 (IntAct/BioGRID) [PMID 36931259]; DLD (IntAct/BioGRID) [PMID 29128334]; DLG5 (IntAct/BioGRID) [PMID 28514442, 33961781, 35271311, 36931259]; DLST (IntAct/BioGRID) [PMID 29128334]; DMTN (IntAct/BioGRID) [PMID 28514442, 33961781, 36931259]; DMWD (IntAct/BioGRID) [PMID 28514442, 33961781]; DNAAF9 (DIP) [PMID 26455799]; DNAH7 (IntAct/BioGRID) [PMID 36931259]; DNAJB1 (IntAct/BioGRID) [PMID 36931259].
YWHAG interacts with DNAJB6 (IntAct/BioGRID) [PMID 36931259]; DNM1L (IntAct/BioGRID) [PMID 36931259]; DNMBP (IntAct/BioGRID) [PMID 36931259]; DNMT1 (IntAct/BioGRID) [PMID 36931259]; DNPH1 (IntAct) [PMID 32814053]; DOCK11 (IntAct/BioGRID) [PMID 28514442, 33961781, 35271311, 36931259]; DOCK4 (IntAct/BioGRID) [PMID 36931259]; DOCK7 (IntAct/BioGRID/HPRD) [PMID 15324660, 35271311, 36931259]; DOCK9 (IntAct/BioGRID) [PMID 28514442, 33961781]; DOP1A (IntAct/BioGRID) [PMID 36931259]; DPYSL3 (IntAct/BioGRID) [PMID 36931259]; DPYSL5 (IntAct/BioGRID) [PMID 36931259]; DRD1 (IntAct) [PMID 32814053]; DSC2 (IntAct/BioGRID) [PMID 36931259]; DSG2 (IntAct/BioGRID) [PMID 36931259]; DSP (IntAct/BioGRID) [PMID 36931259]; DST (IntAct/BioGRID) [PMID 36931259]; DTL (BioGRID) [PMID 25154416]; DUSP16 (IntAct/BioGRID) [PMID 28330616, 28675297]; DVL2 (BioGRID) [PMID 36398662]; DYNC1H1 (HPRD) [PMID 15324660]; DYRK1A (IntAct/BioGRID/HPRD) [PMID 15324660, 17353931, 28514442, 33961781, 35271311, 36931259]; DZIP1 (IntAct/BioGRID) [PMID 28514442, 33961781, 36931259]; DZIP1L (IntAct/BioGRID) [PMID 28514442, 33961781]; E2F8 (IntAct/BioGRID) [PMID 36931259].
YWHAG interacts with ECH1 (BioGRID) [PMID 31536960]; EDC3 (IntAct/BioGRID/HPRD) [PMID 15324660, 17353931, 28514442, 29395067, 33961781, 35271311 and 1 more]; EDC4 (IntAct/BioGRID) [PMID 36931259]; EDRF1 (IntAct/BioGRID) [PMID 36931259]; EEF1A1 (IntAct/BioGRID/HPRD) [PMID 15324660, 36931259]; EEF1G (IntAct/BioGRID/HPRD) [PMID 15324660]; EFCAB7 (BioGRID) [PMID 35271311]; EFTUD2 (IntAct/BioGRID) [PMID 17353931, 28515276]; EHBP1 (IntAct/BioGRID) [PMID 36931259]; EIF1 (HPRD) [PMID 15324660]; EIF3E (IntAct) [PMID 32814053]; EIF3I (IntAct/BioGRID) [PMID 36931259]; EIF4A3 (IntAct) [PMID 15324660]; EIF4B (IntAct/BioGRID) [PMID 36931259]; EIF4E2 (IntAct/BioGRID) [PMID 28514442, 33961781, 35271311, 36931259]; EIF4G1 (IntAct/BioGRID) [PMID 35831314, 36931259]; EIF4G3 (IntAct/BioGRID) [PMID 36931259]; EIF5 (IntAct/BioGRID) [PMID 36931259]; ELAVL1 (BioGRID) [PMID 19322201]; ELMO2 (IntAct/BioGRID) [PMID 36931259]; EMC8 (HPRD) [PMID 15324660]; EML3 (IntAct/BioGRID/HPRD) [PMID 15324660, 17353931, 28514442, 33961781]; ENKD1 (IntAct/BioGRID) [PMID 36931259]; ENTREP1 (IntAct/BioGRID) [PMID 26186194, 28514442, 33961781]; EPB41 (IntAct/BioGRID) [PMID 17353931, 28514442, 33961781, 35271311, 36931259].
YWHAG interacts with EPB41L1 (IntAct/BioGRID) [PMID 33961781, 36931259]; EPB41L2 (IntAct/BioGRID) [PMID 17353931, 20936779, 28514442, 33961781, 36931259]; EPB41L3 (IntAct/BioGRID/HPRD) [PMID 11996670, 15324660, 17353931, 20936779, 24366813, 33961781 and 1 more]; EPB41L5 (IntAct/BioGRID) [PMID 36931259]; EPN2 (IntAct/BioGRID/HPRD) [PMID 15324660, 28514442, 33961781]; EPSTI1 (IntAct) [PMID 32814053]; ERBIN (IntAct/BioGRID) [PMID 36931259]; ERC1 (IntAct/BioGRID/HPRD) [PMID 15324660, 17353931, 28514442, 33961781, 35271311, 36931259]; ERCC6L (IntAct/BioGRID) [PMID 36931259]; ERRFI1 (IntAct/BioGRID) [PMID 28514442, 33961781]; ESR1 (IntAct/BioGRID) [PMID 31527615]; ESR2 (BioGRID) [PMID 29509190]; ESYT1 (BioGRID) [PMID 35271311]; ESYT2 (IntAct/BioGRID) [PMID 35271311, 36931259]; EWSR1 (HPRD) [PMID 15324660]; EXO1 (IntAct/BioGRID) [PMID 22222486, 28514442, 35271311, 36931259]; EXOC4 (IntAct/BioGRID) [PMID 36931259]; EXPH5 (IntAct/BioGRID) [PMID 36931259]; EZH2 (BioGRID) [PMID 36517590]; FAF1 (BioGRID) [PMID 28443643]; FAM110B (IntAct/BioGRID) [PMID 36931259]; FAM114A2 (HPRD) [PMID 15324660]; FAM117A (IntAct/BioGRID) [PMID 28514442, 33961781, 36931259]; FAM117B (IntAct/BioGRID) [PMID 28514442, 33961781, 35271311, 36931259]; FAM124A (BioGRID) [PMID 33961781].
YWHAG interacts with FAM131B (BioGRID/HPRD) [PMID 15324660, 33961781, 36931259]; FAM13A (IntAct/BioGRID) [PMID 28514442, 33961781, 35271311, 36931259]; FAM13B (IntAct/BioGRID) [PMID 20936779]; FAM163A (IntAct/BioGRID) [PMID 28514442, 33961781]; FAM171A1 (IntAct/BioGRID) [PMID 36931259]; FAM171A2 (IntAct/BioGRID) [PMID 36931259]; FAM53B (IntAct/BioGRID) [PMID 28514442, 33961781, 36931259]; FAM53C (IntAct/BioGRID) [PMID 20936779, 25416956, 28514442, 33961781, 35271311, 36931259]; FAM83B (IntAct/BioGRID) [PMID 28514442, 36931259]; FAM83G (IntAct/BioGRID) [PMID 28514442, 33961781, 36931259]; FAM83H (IntAct/BioGRID) [PMID 36931259]; FAM86C1P (BioGRID) [PMID 33961781]; FAM98A (IntAct/BioGRID) [PMID 36931259]; FANCD2 (BioGRID) [PMID 31180492]; FARP2 (HPRD) [PMID 15324660]; FBXO45 (IntAct/BioGRID) [PMID 28514442, 33961781]; FBXO6 (BioGRID) [PMID 22268729]; FBXW11 (BioGRID) [PMID 25900982]; FBXW7 (BioGRID) [PMID 33658012]; FGD6 (IntAct/BioGRID/HPRD) [PMID 15324660, 28514442, 33961781, 36931259]; FH (BioGRID) [PMID 31536960]; FIP1L1 (IntAct/BioGRID) [PMID 36931259]; FLCN (IntAct) [PMID 28514442]; FLNA (HPRD) [PMID 15324660]; FMN2 (IntAct/BioGRID) [PMID 36931259].
YWHAG interacts with FN1 (IntAct/BioGRID) [PMID 19738201]; FNIP1 (IntAct/BioGRID) [PMID 36931259]; FOXK1 (IntAct/BioGRID) [PMID 28514442, 33961781, 35271311, 36931259]; FOXO1 (IntAct/BioGRID/HPRD) [PMID 11237865, 28205554, 28514442, 33961781, 35271311, 36931259]; FOXO3 (IntAct/BioGRID/HPRD) [PMID 15324660, 28514442, 33961781, 35271311, 36931259]; FOXO4 (IntAct/BioGRID) [PMID 28514442, 33961781, 36931259]; FOXO6 (IntAct/BioGRID) [PMID 28514442, 33961781]; FOXP4 (IntAct) [PMID 32814053]; FRMD4A (IntAct/BioGRID) [PMID 28514442, 33961781]; FRMD5 (IntAct/BioGRID) [PMID 24366813]; FRMD6 (IntAct/BioGRID) [PMID 15324660, 17353931, 24366813, 28514442, 32814053, 33961781 and 1 more]; FRY (IntAct) [PMID 15324660]; FRYL (IntAct/BioGRID) [PMID 15324660, 17353931, 28514442, 33961781, 35271311, 36931259]; FSCN2 (IntAct) [PMID 32814053]; FXR1 (IntAct/BioGRID) [PMID 36931259]; FZR1 (BioGRID) [PMID 33306668]; G6PD (BioGRID) [PMID 22863883]; GAB1 (IntAct/BioGRID) [PMID 36931259]; GAB2 (IntAct/BioGRID) [PMID 19172738, 28514442, 33961781, 35271311, 36931259]; GABPB1 (IntAct) [PMID 32814053]; GAPDH (BioGRID) [PMID 22863883]; GAPVD1 (IntAct/BioGRID) [PMID 28514442, 33961781, 35271311, 36931259]; GAREM1 (BioGRID) [PMID 33961781]; GARRE1 (IntAct/BioGRID) [PMID 35271311, 36931259]; GATA4 (BioGRID) [PMID 35182466].
YWHAG interacts with GBA1 (IntAct/BioGRID) [PMID 36931259]; GBF1 (IntAct/BioGRID/HPRD) [PMID 15324660, 17353931, 31519766, 35271311, 36931259]; GCC2 (BioGRID) [PMID 35271311]; GCG (BioGRID) [PMID 30713523]; GEM (IntAct/BioGRID) [PMID 30833792]; GEN1 (IntAct/BioGRID) [PMID 36931259]; GGT1 (IntAct) [PMID 32814053]; GIGYF1 (IntAct/BioGRID) [PMID 28514442, 33961781, 35271311, 36931259]; GIGYF2 (IntAct/BioGRID) [PMID 28514442, 33961781, 35271311, 36931259]; GIT1 (IntAct/BioGRID/HPRD) [PMID 15324660, 28514442, 33961781, 36931259]; GIT2 (IntAct/BioGRID/HPRD) [PMID 15324660, 28514442, 33961781]; GLCCI1 (IntAct/BioGRID) [PMID 28514442, 33961781, 35271311, 36931259]; GNA14 (IntAct) [PMID 32814053]; GNAS (IntAct/BioGRID) [PMID 36931259]; GNB5 (IntAct) [PMID 32814053]; GP1BA (IntAct) [PMID 19558434]; GPAA1 (IntAct) [PMID 32814053]; GPATCH2L (IntAct) [PMID 32814053]; GPBP1 (IntAct/BioGRID) [PMID 36931259]; GPBP1L1 (IntAct/BioGRID) [PMID 28514442, 33961781, 35271311]; GPHN (IntAct/BioGRID) [PMID 36931259]; GPR160 (IntAct) [PMID 32814053]; GPRASP2 (IntAct/BioGRID) [PMID 32814053, 35271311]; GPSM3 (BioGRID) [PMID 33961781]; GRB10 (IntAct/BioGRID) [PMID 28514442, 32814053, 33961781, 36931259].
YWHAG interacts with GRB2 (IntAct/BioGRID) [PMID 21706016, 31980649]; GRID2IP (IntAct/BioGRID) [PMID 28514442, 33961781]; GRIP1 (IntAct/BioGRID) [PMID 28514442, 33961781, 36931259]; GRK5 (BioGRID) [PMID 22952844]; GSK3A (IntAct/BioGRID/HPRD) [PMID 15324660, 17353931, 27684187, 28514442, 33961781, 36931259]; GSS (BioGRID) [PMID 22863883]; GTPBP4 (HPRD) [PMID 15324660]; GTSE1 (IntAct/BioGRID) [PMID 36931259]; H2BC13 (IntAct/BioGRID) [PMID 36931259]; H2BC3 (BioGRID) [PMID 27248496]; H3C1 (BioGRID) [PMID 16246723, 25330109]; H3C10 (BioGRID) [PMID 16246723, 25330109]; H3C11 (BioGRID) [PMID 16246723, 25330109]; H3C12 (BioGRID) [PMID 16246723, 25330109]; H3C2 (BioGRID) [PMID 16246723, 25330109]; H3C3 (BioGRID) [PMID 16246723, 25330109]; H3C4 (BioGRID) [PMID 16246723, 25330109]; H3C6 (BioGRID) [PMID 16246723, 25330109]; H3C7 (BioGRID) [PMID 16246723, 25330109]; H3C8 (BioGRID) [PMID 16246723, 25330109]; H4C1 (IntAct) [PMID 32814053]; H4C11 (IntAct) [PMID 32814053]; H4C12 (IntAct) [PMID 32814053]; H4C13 (IntAct) [PMID 32814053]; H4C14 (IntAct) [PMID 32814053].